Axonal loss
Homo sapiens, Enrichr library DisGeNET

Set type: genes associated with a disease
Resource: https://www.disgenet.org

Genes (10):
- ASCC1 (activating signal cointegrator 1 complex subunit 1)
- BAG3 (BAG cochaperone 3)
- FIG4 (FIG4 phosphoinositide 5-phosphatase)
- INF2 (inverted formin 2)
- MOCS1 (molybdenum cofactor synthesis 1)
- MOCS2 (molybdenum cofactor synthesis 2)
- NDRG1 (N-myc downstream regulated 1)
- SURF1 (SURF1 cytochrome c oxidase assembly factor)
- TREM2 (triggering receptor expressed on myeloid cells 2)
- TYROBP (transmembrane immune signaling adaptor TYROBP)
